# GOMF_NEDD8_TRANSFERASE_ACTIVITY

Organism: Homo sapiens
Source: MSigDB 2026.2.Hs, GO molecular function

NEDD8 transferase activity

Members (11):
DCUN1D4 MDM2 UBE2M DCUN1D5 UBA3 DCUN1D3 RBX1 RNF7 DCUN1D2 DCUN1D1 UBE2F

Exact source: GO:0019788
